# congenital myopathy 26

Organism: Homo sapiens
Source: Alliance of Genome Resources disease annotations
Evidence codes: IAGP association of genotype and phenotype

A congenital myopathy characterized by limb muscle weakness and mild motor delay apparent from infancy that has material basis in heterozygous mutation in the TUBA4A gene on chromosome 2q35.

Associated genes (1):
- TUBA4A (tubulin alpha 4a): implicated, IAGP

Identifier: DOID:0061257
Synonyms: CMYO26
Parent terms: is a autosomal dominant disease; is a congenital myopathy
